Set: Otitis Media
Species: Homo sapiens
Database: Enrichr library GeDiPNet 2023
Set type: genes associated with a disease
Resource: http://gedipnet.bicnirrh.res.in/

Genes (228):
A2ML1, ABCA12, ACP5, ACTL6A, ADA, ADAT3, AGA, AK2, ALMS1, ALOX12B, ALOXE3, ANKRD11, ARHGAP29, ARVCF, ATN1, BACH2, BAZ1B, BCOR, BLNK, BMP4, BPTF, BTK, CARMIL2, CCDC39, CCDC40,
CCDC47, CCNO, CD19, CD247, CD3D, CD3E, CD3G, CD79A, CD79B, CD81, CDH1, CFAP298, CFAP300, CFI, CIITA, CLCN7, CLIP2, COL2A1, COMT, CR2, CTLA4, CXCR4, CYBA, CYBB, CYBC1,
CYFIP2, CYP4F22, DCLRE1C, DEAF1, DHCR7, DLG1, DLX4, DNAAF1, DNAAF11, DNAAF19, DNAAF2, DNAAF3, DNAAF4, DNAAF5, DNAAF6, DNAH1, DNAH11, DNAH5, DNAH7, DNAI1, DNAI2, DNAJB13, DNAL1, DOCK8, DPF2,
DRC1, DRC2, DRC4, EHMT1, ELN, FCGR3A, FGF3, FGFR2, FGFR3, FLII, FLNA, FMR1, GAS2L2, GATA2, GNPTAB, GP1BB, GRHL3, GTF2I, GTF2IRD1, HAAO, HIRA, HLA-DPA1, HLA-DPB1, HYAL1, HYDIN,
ICOS, IDS, IGHM, IGLL1, IKBKB, IL17RA, IL2RB, IL2RG, IL7R, IQSEC2, IRF6, JAGN1, JAK3, JMJD1C, KDM6A, KIF15, KMT2D, LBR, LETM1, LIMK1, LIPN, LRBA, LRRC56, LRRC8A, MAP3K7,
MCIDAS, MGP, MLXIPL, MS4A1, MSX1, NAA10, NBN, NCF1, NCF2, NCF4, NECTIN1, NELFA, NFKB1, NFKB2, NIPAL4, NIPBL, NME8, NSD1, NSD2, NXN, OCRL, ODAD1, ODAD2, ODAD3, ODAD4,
OFD1, PCYT1A, PGM3, PIK3R1, PLG, PNP, POLR3A, PRKCD, PRTN3, PRX, PSMD12, PTCH1, PTPN11, PTPN22, PTPRC, RAC1, RAG1, RAG2, RAI1, RELB, RFC2, RFX5, RFXANK, RFXAP, RNF168,
RNU4ATAC, ROR2, RPGR, RPL11, RREB1, RSPH1, RSPH3, RSPH4A, RSPH9, RUNX2, SDCCAG8, SDR9C7, SEC24C, SETD2, SH3KBP1, SLC2A1, SLC35C1, SMARCD2, SNX10, SPAG1, SRCAP, SRY, STAT3, STK36, STX17-DT,
SULT2B1, TAF1, TAP1, TAP2, TAPBP, TBL2, TBX1, TBX4, TCF3, TCIRG1, TGDS, TGM1, TLK2, TNFRSF13B, TNFRSF13C, TNFSF11, TNFSF12, TP63, TPP2, UBB, UFD1, UNC119, USB1, WAS, WDR26,
WIPF1, ZMYND10, ZNF341
